LATS1 (large tumor suppressor kinase 1)
Homo sapiens, KEA3, GTEx.coexp library

Content: genes co-expressed with the kinase across GTEx samples

Co-expressed genes (300):
AASDH, ADAMTS9-AS2, ADGRA2, ADNP, AEBP2, AFF4, AFG2A, ANKRD12, ANKRD13C, ANKRD36B, ANO6, ARID1B, ARID4B, ARNT, ASH1L, ATF7, ATP11C, ATP8B2, ATRX, BAZ1B, BCLAF1, BDP1, BICRAL, BIRC6, BOD1L1,
BPTF, BTBD7, C5orf24, CAPN7, CASP8AP2, CAVIN1, CCAR1, CCDC50, CCNT2, CDC73, CDK13, CEP120, CEP44, CFAP97, CGGBP1, CHD9, CNOT2, CNTLN, COMMD2, CPSF6, CREB1, CREBBP, CSNK1G3, CTDSP2, CTDSPL2,
CTPS2, CWC22, CWF19L2, DCAF17, DDR2, DDX18, DDX50, DEK, DENND4C, DENND6A, DNAJC13, DTWD1, EBF1, EEA1, EHD2, EIF2B1, EIF3E, EMSY, EP300, EPC1, EPC2, ERCC6L2, ESYT2, ETAA1, EVC,
EVC2, FAM133B, FBXL3, FER, FGFR1, FKBP7, FOXN3, FZD7, GABPA, GOPC, GPALPP1, HAUS3, HCG11, HDX, HECTD2, HMGXB4, ICE1, ICE2, INO80, INPP5B, IPO8, JMJD1C, KAT6B, KLHL20, KLHL9,
KMT2A, KMT2E, KRIT1, KRR1, LIMA1, LRCH1, LRCH3, LRRC58, LSM14A, LTN1, MAML1, MAML2, MAP3K7, MBNL1, MED13L, MED17, MED23, METTL14, METTL16, MGA, MIB1, MON2, MORC3, MTAP, MTX3,
MYSM1, NCOR1, NEK9, NFAT5, NIPBL, NOL8, NPHP3, NR3C1, NSD3, NUP160, NUP54, PABPC5, PARD3B, PAXIP1-AS2, PBRM1, PCDHB18P, PCDHGA6, PDS5A, PHC3, PHF2, PHF3, PHIP, PIBF1, PIK3CA, PKN2,
PLEKHA8, POGLUT3, POLK, PPIG, PPIL4, PRIMPOL, PRP4K, PTAR1, PUM1, PUM2, PURB, QSER1, RALGAPA1P1, RBAK, RBM27, RBM43, RC3H2, REV1, RFXAP, RIF1, RO60, ROCK1, RPRD2, RSF1, RUNX1T1,
RYK, SCAF11, SCAF8, SEC24B, SEC31A, SENP6, SENP7, SETBP1, SETD2, SHPRH, SIRT1, SKI, SKIC3, SMAD4, SMAD5, SMARCAD1, SMARCE1, SMC5, SOCS5, SON, SOS1, SP3, SPEN, SPIN3, SRRM1,
SRSF3, SSBP2, STAG1, STAG2, STK3, STXBP4, SUN1, TAF1, TAF2, TAS2R14, TAS2R5, TASOR, TCF12, TET1, THOC2, THUMPD1, THUMPD2, TMSB15B, TNRC18, TRAPPC11, TRIM4, TRMT10B, TRMT13, TRPM7, TTC21B,
TTC28, TUG1, TULP3, U2SURP, UBP1, UHRF2, USP34, USP45, VIRMA, VPS13B, VPS13C, VPS54, WASHC4, WDR11, WDR75, WRN, YAP1, YTHDC1, YTHDC2, ZBED5, ZBTB1, ZBTB26, ZBTB8A, ZC3H7A, ZFP37,
ZFX, ZKSCAN8, ZMYM1, ZNF12, ZNF136, ZNF148, ZNF17, ZNF175, ZNF180, ZNF225, ZNF268, ZNF28, ZNF280D, ZNF283, ZNF286B, ZNF292, ZNF322, ZNF333, ZNF337, ZNF343, ZNF347, ZNF354B, ZNF354C, ZNF397, ZNF442,
ZNF45, ZNF501, ZNF502, ZNF507, ZNF527, ZNF548, ZNF567, ZNF615, ZNF623, ZNF627, ZNF639, ZNF644, ZNF649, ZNF654, ZNF660, ZNF665, ZNF678, ZNF699, ZNF718, ZNF791, ZNF845, ZSCAN12, ZSCAN23, ZXDA, ZZZ3
